Gene set: TG(20:1(11Z)/18:3(9Z,12Z,15Z)/18:3(6Z,9Z,12Z))
Species: Homo sapiens
Database: Harmonizome dataset HMDB Metabolites of Enzymes
Link: http://www.hmdb.ca/metabolites/HMDB50742
Set type: metabolite
Association: protein-metabolite associations by manual literature curation
Measurement: association by literature curation

Genes (34):
MOGAT1 PNPLA4 CPT2 LIPA CES1 PNLIPRP2 CETP APOA4 LIPE LPL PNPLA3 MGLL APOA5 PLB1 CPT1B LIPG CD36 MOGAT2 APOB CPT1A LIPC CEL SLC27A1 PNLIPRP1 DGAT1
MOGAT3 APOE LIPF APOA1 APOC3 PNLIP P4HB DGAT2 MTTP
